negative regulation of thyroid gland epithelial cell proliferation
Homo sapiens, Gene Ontology annotations

Any process that stops, prevents or reduces the frequency, rate or extent of thyroid gland epithelial cell proliferation.

Identifier: GO:1904442
Synonyms: down regulation of thyroid gland epithelial cell proliferation; down-regulation of thyroid gland epithelial cell proliferation; downregulation of thyroid gland epithelial cell proliferation
Parent terms: is a negative regulation of epithelial cell proliferation; is a negative regulation of developmental process; is a negative regulation of multicellular organismal process; is a regulation of thyroid gland epithelial cell proliferation
Regulates: negatively regulates thyroid gland epithelial cell proliferation
Aspect: biological process
Evidence codes: IEA electronic annotation

Genes annotated directly (1):
- RAP1GAP (RAP1 GTPase activating protein): involved in, IEA
